Organism: Homo sapiens
Source: CellMarker 2.0
Tissue: Peripheral blood
Condition: Head and neck squamous cell carcinoma

Marker genes (2):
- CD19 (CD19 molecule): experiment (PMID 35392082)
- MS4A1 (membrane spanning 4-domains A1): reported as CD20; experiment (PMID 35392082)

Cell type: B cell lineage, Peripheral blood, Head and neck squamous cell carcinoma
Papers: Human B Cells Mediate Innate Anti-Cancer Cytotoxicity Through Concurrent Engagement of Multiple TNF Superfamily Ligands. Frontiers in immunology 2022 (PMID 35392082)
